# Colitis-Associated Neoplasms

Organism: Mus musculus
Source: Rat Genome Database disease ontology annotations
Evidence codes: IEP expression pattern; IMP mutant phenotype; ISO sequence orthology

Colonic neoplasms associated with chronic inflammation conditions such as ULCERATIVE COLITIS and CROHN DISEASE. (MESH)

Genes annotated directly (5):
- Birc3 (baculoviral IAP repeat-containing 3): ameliorates, IMP PMID:26037070 | disease progression, ISO PMID:23388545
- Cyp24a1 (cytochrome P450, family 24, subfamily a, polypeptide 1): treatment, IEP PMID:31877961
- Mapk14 (mitogen-activated protein kinase 14): ameliorates, IMP PMID:29907597; IMP PMID:30541887 | exacerbates, IMP PMID:24684847
- Mir31 (microRNA 31): exacerbates, IMP PMID:28600172
- Myd88 (myeloid differentiation primary response gene 88): ameliorates, IMP PMID:21519141; IMP PMID:26712311 | exacerbates, IMP PMID:29960049; IMP PMID:30650348

Identifier: DOID:9004831
Synonyms: Colitis-Associated Cancer; Colitis-Associated Colon Cancer; Colitis-Associated Colorectal Cancer
Parent terms: is a Colonic Neoplasms
